nop10
Homo sapiens, Harmonizome dataset GeneRIF Biological Term Annotations

NOP10 ribonucleoprotein. This gene is a member of the H/ACA snoRNPs (small nucleolar ribonucleoproteins) gene family. snoRNPs are involved in various aspects of rRNA processing and modification and have been classified into two families: C/D and H/ACA. The H/ACA snoRNPs also include the DKC1, NOLA1 and NOLA2 proteins. These four H/ACA snoRNP proteins localize to the dense fibrillar components of nucleoli and to coiled (Cajal) bodies in the nucleus. Both 18S rRNA production and rRNA pseudouridylation are impaired if any one of the four proteins is depleted. The four H/ACA snoRNP proteins are also components of the telomerase complex. This gene encodes a protein related to Saccharomyces cerevisiae Nop10p. [provided by RefSeq, Jul 2008] (NCBI Entrez Gene Database, 55505)

Set type: biological term
Association: gene-biological term associations from literature-supported statements describing functions of genes
Measurement: association by literature curation

Genes (2):
NHP2 NOP10
